Organism: Homo sapiens
Source: Alliance of Genome Resources disease annotations
Evidence codes: IAGP association of genotype and phenotype

Associated genes (1):
- IQCN (IQ motif containing N): implicated, IAGP

Disease: spermatogenic failure 78
A spermatogenic failure characterized by sperm with abnormal acrosome structure due to a manchette assembly defect that has material basis in homozygous mutation in the IQCN gene on chromosome 19p13.11.
Identifier: DOID:0070577
Synonyms: SPGF78
Parent terms: is a autosomal recessive disease; is a spermatogenic failure
